Organism: Pseudomonas aeruginosa PAO1
Source: Gene Ontology annotations
Aspect: molecular function
Evidence codes: IBA biological aspect of ancestor; IEA electronic annotation

Genes annotated directly (2):
- PA4672: enables, IEA; IBA
- PA0868: enables, IEA; IBA

GO term: peptidyl-tRNA hydrolase activity
Catalysis of the reaction: an N-acyl-L-alpha-aminoacyl-tRNA + H2O = an N-acyl-L-amino acid + a tRNA + H+.
Identifier: GO:0004045
Synonyms: aminoacyl-tRNA hydrolase reaction
Parent terms: is a carboxylic ester hydrolase activity; is a catalytic activity, acting on a tRNA
